GO term: heparan sulfate N-deacetylase activity
Species: Xenopus tropicalis
Database: Gene Ontology annotations
Description: Catalysis of the reaction: H2O + [heparan sulfate]-N-acetyl-alpha-D-glucosamine = acetate + H+ + [heparan sulfate]-alpha-D-glucosamine.
Identifier: GO:0102140
Parent terms: is a deacetylase activity; is a carboxylic ester hydrolase activity
Aspect: molecular function
Evidence codes: ISS sequence or structural similarity

Genes annotated directly (1):
- ndst1 (N-deacetylase/N-sulfotransferase (heparan glucosaminyl) 1): enables, ISS
